# increased susceptibility to weight gain

Organism: Rattus norvegicus
Source: Rat Genome Database, Mammalian Phenotype annotations

greater increase in body weight over time when compared to the average increase in weight on the same diet, with equal energy (calorie) intake

Genes whose perturbation gives this phenotype (1):
- Lrrk2 (leucine-rich repeat kinase 2): PMID:23799078

Further genes annotated to more specific terms (1):
Krtcap3

Identifier: MP:0005455
Parent terms: is a abnormal susceptibility to weight gain
Child terms with annotated genes: increased susceptibility to diet-induced obesity (1)
